Phenotype: Thickening of the tubular basement membrane
Species: Homo sapiens
Database: Human Phenotype Ontology gene annotations
Description: Increase in thickness of the basement membrane of the tubulus of the kidney.
Identifier: HP:0020132
Parent terms: is a Abnormal tubular basement membrane morphology

Genes with this phenotype in their diseases (4):
- DCDC2 (doublecortin domain containing 2): Senior-Boichis syndrome (ORPHA:84081, frequent)
- NPHP1 (nephrocystin 1): Senior-Loken syndrome 1 (OMIM:266900, 1/1)
- SEC61A1 (SEC61 translocon subunit alpha 1): hyperuricemic nephropathy, familial juvenile type 4 (OMIM:617056, 1/1)
- TMEM67 (transmembrane protein 67): Senior-Boichis syndrome (ORPHA:84081, frequent)
